Organism: Rattus norvegicus
Source: miEAA, miRBase Seed family mature

microRNAs (1):
- rno-miR-547-3p

microRNA set: UUGGUAC
